Disease: spondyloepimetaphyseal dysplasia, aggrecan type
Species: Homo sapiens
Database: GenCC gene-disease validity submissions
Identifier: MONDO:0013014

Genes (1):
- ACAN (aggrecan): limited (autosomal recessive, Ambry Genetics); strong (autosomal recessive, Labcorp Genetics (formerly Invitae)) PMID:19110214 PMID:29464738; supportive (autosomal recessive, Orphanet) PMID:19110214; definitive (autosomal recessive, G2P) PMID:35314765; 1 more
